Organism: Danio rerio
Source: Alliance of Genome Resources disease annotations
Evidence codes: IEA electronic annotation

Associated genes (29):
- birc2 (baculoviral IAP repeat containing 2): marker via orthology, IEA based on BIRC2 (Hsa)
- fosl1a (FOS like 1, AP-1 transcription factor subunit a): marker via orthology, IEA based on FOSL1 (Hsa)
- tp53 (tumor protein p53): marker via orthology, IEA based on TP53 (Hsa)
- cd82a (CD82 molecule a): marker via orthology, IEA based on CD82 (Hsa)
- fgfr3 (fibroblast growth factor receptor 3): implicated via orthology, IEA based on FGFR3 (Hsa)
- fosaa (Fos proto-oncogene, AP-1 transcription factor subunit a): marker via orthology, IEA based on FOS (Hsa)
- ccl39.6 (chemokine (C-C motif) ligand 39, duplicate 6): marker via orthology, IEA based on CCL22 (Hsa)
- adar (adenosine deaminase RNA specific): marker via orthology, IEA based on ADAR (Hsa)
- smad3a (SMAD family member 3a): marker via orthology, IEA based on SMAD3 (Hsa)
- baxa (BCL2 associated X, apoptosis regulator a): marker via orthology, IEA based on BAX (Hsa)
- csf1ra (colony stimulating factor 1 receptor, a): marker via orthology, IEA based on CSF1R (Hsa)
- tymp (thymidine phosphorylase): marker via orthology, IEA based on TYMP (Hsa)
- ccr11.1 (chemokine (C-C motif) receptor 11.1): marker via orthology, IEA based on CCR4 (Hsa)
- fosab (Fos proto-oncogene, AP-1 transcription factor subunit b): marker via orthology, IEA based on FOS (Hsa)
- smad3b (SMAD family member 3b): marker via orthology, IEA based on SMAD3 (Hsa)
- fgf7 (fibroblast growth factor 7): marker via orthology, IEA based on FGF7 (Hsa)
- dre-mir-21-1 (microRNA 21-1): marker via orthology, IEA based on MIR21 (Hsa)
- brip1 (BRCA1 interacting DNA helicase 1): marker via orthology, IEA based on BRIP1 (Hsa)
- tmbim6 (transmembrane BAX inhibitor motif containing 6): marker via orthology, IEA based on TMBIM6 (Hsa)
- dre-mir-21-2 (microRNA 21-2): marker via orthology, IEA based on MIR21 (Hsa)
- cd82b (CD82 molecule b): marker via orthology, IEA based on CD82 (Hsa)
- timp2a (TIMP metallopeptidase inhibitor 2a): marker via orthology, IEA based on TIMP2 (Hsa)
- ccr2 (C-C motif chemokine receptor 2): marker via orthology, IEA based on CCR4 (Hsa)
- foxp3b (forkhead box P3b): marker via orthology, IEA based on FOXP3 (Hsa)
- timp2b (TIMP metallopeptidase inhibitor 2b): marker via orthology, IEA based on TIMP2 (Hsa)
- baxb (BCL2 associated X, apoptosis regulator b): marker via orthology, IEA based on BAX (Hsa)
- fosl1b (FOS like 1, AP-1 transcription factor subunit b): marker via orthology, IEA based on FOSL1 (Hsa)
- csf1rb (colony stimulating factor 1 receptor, b): marker via orthology, IEA based on CSF1R (Hsa)
- foxp3a (forkhead box P3a): marker via orthology, IEA based on FOXP3 (Hsa)

Disease: cervical squamous cell carcinoma
A cervix carcinoma that has material basis in squamous cells of the cervix.
Identifier: DOID:3744
Synonyms: squamous cell carcinoma of cervix; squamous cell carcinoma of the cervix uteri
Parent terms: is a squamous cell carcinoma; is a cervix carcinoma
